# Organic Mental Disorders, Substance-Induced

Organism: Homo sapiens
Source: Harmonizome dataset DisGeNET Gene-Disease Associations
Set type: disease
Association: gene-disease associations curated from genetic association studies
Measurement: genetic association by data aggregation from genome-wide association and other genetic association studies

Genes (115):
- ABCC4 (ATP binding cassette subfamily C member 4 (PEL blood group))
- ABLIM1 (actin binding LIM protein 1)
- ADARB2 (adenosine deaminase RNA specific B2 (inactive))
- AFF3 (ALF transcription elongation factor 3)
- AGBL4 (AGBL carboxypeptidase 4)
- AKAP7 (A-kinase anchoring protein 7)
- ANO4 (anoctamin 4)
- APPL2 (adaptor protein, phosphotyrosine interacting with PH domain and leucine zipper 2)
- ATP1B1 (ATPase Na+/K+ transporting subunit beta 1)
- BCAR3 (BCAR3 adaptor protein, NSP family member)
- BPIFA2 (BPI fold containing family A member 2)
- C19orf18 (chromosome 19 open reading frame 18)
- C5orf63 (chromosome 5 open reading frame 63)
- CADPS2 (calcium dependent secretion activator 2)
- CCDC91 (coiled-coil domain containing 91)
- CD274 (CD274 molecule)
- CDCP1 (CUB domain containing protein 1)
- CDH13 (cadherin 13)
- CERS6 (ceramide synthase 6)
- CFTR (CF transmembrane conductance regulator)
- CHCHD3 (coiled-coil-helix-coiled-coil-helix domain containing 3)
- CHD1L (chromodomain helicase DNA binding protein 1 like)
- CHRM2 (cholinergic receptor muscarinic 2)
- CHRNA5 (cholinergic receptor nicotinic alpha 5 subunit)
- CNR1 (cannabinoid receptor 1)
- COLEC12 (collectin subfamily member 12)
- CSMD1 (CUB and Sushi multiple domains 1)
- CSMD3 (CUB and Sushi multiple domains 3)
- CSRNP3 (cysteine and serine rich nuclear protein 3)
- CSRP3 (cysteine and glycine rich protein 3)
- CTNNA3 (catenin alpha 3)
- CXCL14 (C-X-C motif chemokine ligand 14)
- CYP2D6 (cytochrome P450 family 2 subfamily D member 6 (gene/pseudogene))
- DDX1 (DEAD-box helicase 1)
- DNAH8 (dynein axonemal heavy chain 8)
- DOCK1 (dedicator of cytokinesis 1)
- DRD2 (dopamine receptor D2)
- DSCAM (DS cell adhesion molecule)
- EHHADH (enoyl-CoA hydratase and 3-hydroxyacyl CoA dehydrogenase)
- EIPR1 (EARP complex and GARP complex interacting protein 1)
- ETV6 (ETS variant transcription factor 6)
- FAAH (fatty acid amide hydrolase)
- FAM184A (family with sequence similarity 184 member A)
- FAM184B (family with sequence similarity 184 member B)
- FARP1 (FERM, ARH/RhoGEF and pleckstrin domain protein 1)
- FHIT (fragile histidine triad diadenosine triphosphatase)
- FHOD3 (formin homology 2 domain containing 3)
- FKBP15 (FKBP prolyl isomerase family member 15)
- FRMD4A (FERM domain containing 4A)
- GBA3 (glucosylceramidase beta 3 (gene/pseudogene))
- GRIA4 (glutamate ionotropic receptor AMPA type subunit 4)
- GRIK2 (glutamate ionotropic receptor kainate type subunit 2)
- GRM5 (glutamate metabotropic receptor 5)
- GRM7 (glutamate metabotropic receptor 7)
- HSPA12A (heat shock protein family A (Hsp70) member 12A)
- HYCC1 (hyccin PI4KA lipid kinase complex subunit 1)
- INSR (insulin receptor)
- KLF12 (KLF transcription factor 12)
- LDLRAD3 (low density lipoprotein receptor class A domain containing 3)
- LIMCH1 (LIM and calponin homology domains 1)
- LRMDA (leucine rich melanocyte differentiation associated)
- MACROD2 (mono-ADP ribosylhydrolase 2)
- MKNK1 (MAPK interacting serine/threonine kinase 1)
- MPC1 (mitochondrial pyruvate carrier 1)
- MPP7 (MAGUK p55 scaffold protein 7)
- MSRA (methionine sulfoxide reductase A)
- MYO5C (myosin VC)
- MYO6 (myosin VI)
- NME7 (NME/NM23 family member 7)
- NPY (neuropeptide Y)
- NRCAM (neuronal cell adhesion molecule)
- NRXN3 (neurexin 3)
- OPRD1 (opioid receptor delta 1)
- OPRM1 (opioid receptor mu 1)
- OR51E1 (olfactory receptor family 51 subfamily E member 1)
- PACS1 (phosphofurin acidic cluster sorting protein 1)
- PARVA (parvin alpha)
- PATJ (PATJ crumbs cell polarity complex component)
- PBX1 (PBX homeobox 1)
- PCDH15 (protocadherin related 15)
- PDE1C (phosphodiesterase 1C)
- PIWIL1 (piwi like RNA-mediated gene silencing 1)
- PLA2R1 (phospholipase A2 receptor 1)
- PMAIP1 (phorbol-12-myristate-13-acetate-induced protein 1)
- POLR1D (RNA polymerase I and III subunit D)
- PRKCE (protein kinase C epsilon)
- PRKCH (protein kinase C eta)
- PRPF4 (pre-mRNA splicing tri-snRNP complex factor PRPF4)
- QSOX1 (quiescin sulfhydryl oxidase 1)
- RAD51B (RAD51 paralog B)
- RHBDD3 (rhomboid domain containing 3)
- RTL6 (retrotransposon Gag like 6)
- SAMD4A (sterile alpha motif domain containing 4A)
- SEMA6D (semaphorin 6D)
- SLC10A2 (solute carrier family 10 member 2)
- SLC22A3 (solute carrier family 22 member 3)
- SLC2A13 (solute carrier family 2 member 13)
- SLC45A2 (solute carrier family 45 member 2)
- SLC6A4 (solute carrier family 6 member 4)
- SLK (STE20 like kinase)
- SPMIP5 (sperm microtubule inner protein 5)
- SYNE1 (spectrin repeat containing nuclear envelope protein 1)
- TENM2 (teneurin transmembrane protein 2)
- THSD4 (thrombospondin type 1 domain containing 4)
- TIAM2 (TIAM Rac1 associated GEF 2)
- TMPRSS7 (transmembrane serine protease 7)
- TTC21B (tetratricopeptide repeat domain 21B)
- WDR11 (WD repeat domain 11)
- XKR4 (XK related 4)
- XPO6 (exportin 6)
- XYLT1 (xylosyltransferase 1)
- ZNF366 (zinc finger protein 366)
- ZNF385D (zinc finger protein 385D)
- ZNF606 (zinc finger protein 606)
- ZNF804A (zinc finger protein 804A)

Link: https://www.disgenet.org/browser/0/1/0/C0029231
